Organism: Homo sapiens
Source: Harmonizome dataset TargetScan Predicted Conserved microRNA Targets
Set type: microRNA
Association: target gene-microRNA associations predicted using conserved miRNA seed sequences
Measurement: association by computational motif search

Genes (168):
ELAPOR2, STK38, WBP1, RAB11FIP1, PBX3, LSM12, SMOC1, SEZ6, JPH4, MTSS1, NTRK2, ME2, SELENOS, RAD54L2, COTL1, WNK4, ASIC1, AGO1, GALE, LENEP, SUPT16H, ZFHX2, KIF17, CD79B, ETV6,
IRS1, NPAS2, TMEM178B, NCKAP5L, BBC3, RFXAP, TPPP3, WNT11, ASXL1, NREP, ZNF280C, SYNDIG1L, ITM2C, RAB29, ELN, PHF8, ILF3, WDR82, EFNB1, KCNJ11, AMIGO1, KDM6B, TIMP2, EPHA8, RNF41,
RNF5, TOMM40L, EIF2B3, ALPK3, DBH, NDRG3, ST8SIA4, STK35, FCHSD1, FAM120C, SLITRK2, OTUD5, SNX1, VTI1A, UBAP1, GLCCI1, KPNB1, PAN2, ATG2A, CTDP1, RIOX2, PLCD3, CDC42BPG, MYO1C, COL11A2,
RARG, BAZ1B, PTGR3, NRGN, BICRAL, ZNF747, ELOVL1, MYEF2, PELI3, MOCS1, SLC6A8, HAPSTR1, CAPN12, GRID1, CDH24, METTL8, TMEM132E, BAGE3, BAGE2, FBXL20, SORT1, NMT1, MLEC, SYNGR1, TNS4,
ZDHHC21, GRIN1, HOXA11, RGMB, CAMKK1, EMILIN3, STX17, BRCA1, COG5, WNT4, GRIPAP1, CADM3, DCX, HMG20A, CPLX2, SMG5, ZNF385A, ANTXR2, SARM1, USB1, PLD3, KPNA6, ANKRD52, GIGYF1, CSK,
DGKB, CHMP7, GRIA4, USP9X, RAB1B, TSPAN9, SYT7, UBTF, MNT, ITGA3, STX1B, ZNF740, RHO, DLGAP4, CNTFR, SP1, GABRA4, BAHCC1, KIAA0930, L1CAM, SCUBE3, LRCH4, KLHL17, LDLRAD2, SHMT2,
PLEKHM1, TMEM229B, INHBB, MSI1, KIF21B, CTIF, KCTD15, HCN2, ZER1, LHFPL4, ADCY1, ZDHHC9, ZNF609, MLLT6, ERC1, RBBP4, VPS53, SBK1

Gene set: hsa-miR-654-5p
Link: http://www.targetscan.org/cgi-bin/targetscan/vert_70/targetscan.cgi?mirg=hsa-miR-654-5p
